regulation of cell projection organization (GO:0031344)
Homo sapiens, miEAA, GO Annotations indirect mature

microRNAs (41):
hsa-miR-548d-3p hsa-miR-548z hsa-miR-548ae-3p hsa-miR-520h hsa-miR-3662 hsa-miR-520g-3p hsa-miR-300 hsa-miR-548bb-3p hsa-miR-548am-3p hsa-miR-7849-3p hsa-miR-10a-5p hsa-let-7f-1-3p hsa-miR-4286 hsa-miR-218-5p hsa-miR-548x-3p hsa-miR-484 hsa-miR-548ah-3p hsa-miR-214-3p hsa-let-7b-3p hsa-miR-1-3p hsa-miR-381-3p hsa-miR-215-5p hsa-miR-7844-5p hsa-miR-548ac hsa-miR-98-3p
hsa-miR-548h-3p hsa-let-7a-3p hsa-miR-5681a hsa-miR-5088-5p hsa-miR-192-5p hsa-miR-4301 hsa-miR-361-3p hsa-miR-548aj-3p hsa-miR-25-3p hsa-miR-335-5p hsa-miR-3679-3p hsa-miR-548j-3p hsa-miR-548aq-3p hsa-miR-4666a-3p hsa-miR-3973 hsa-miR-1225-5p
